Coa5
Mus musculus, miEAA, miRTarBase mature

microRNAs (12):
mmu-miR-105, mmu-miR-124-3p, mmu-miR-1949, mmu-miR-1964-5p, mmu-miR-291b-3p, mmu-miR-3065-5p, mmu-miR-340-5p, mmu-miR-342-3p, mmu-miR-3475-3p, mmu-miR-377-3p, mmu-miR-466q, mmu-miR-764-3p
